# PHOX2A (paired like homeobox 2A)

Organism: Homo sapiens
Source: TFLink, small- and large-scale evidence

Targets (2):
TLX2, DBH
